Neurologic Signs
Homo sapiens, DisGeNET, all sources

UMLS: C0751378
Class: Sign or Symptom

Score 0.3 or more (5):
ATP7A, GDNF, PITX3, ALDH5A1, CNDP1

Score 0.1 to 0.3 (1):
TP73

Score below 0.1, mostly text-mined (7):
ASAH1 CACNA1A CD19 GBA1 IFNAR1 OLR1 TSPAN33
